Relations of Homo sapiens IBA57 in curated interaction databases, through Pathway Commons

IBA57 interacts with AAR2 (BioGRID) [PMID 28515276]; AARS2 (BioGRID) [PMID 34079125]; ACAD9 (BioGRID) [PMID 32877691]; AIMP2 (BioGRID) [PMID 35546148]; AK3 (BioGRID) [PMID 26186194]; ARHGAP22 (IntAct/BioGRID) [PMID 28514442, 33961781]; ATXN3 (BioGRID) [PMID 29111377]; AUH (BioGRID) [PMID 32877691]; AURKAIP1 (IntAct/BioGRID) [PMID 29568061]; C1QBP (BioGRID) [PMID 32877691]; CARTPT (BioGRID) [PMID 33961781]; CDC34 (BioGRID) [PMID 29564676]; CLPP (BioGRID) [PMID 31056398, 32628020]; COX4I1 (BioGRID) [PMID 34079125]; COX8A (BioGRID) [PMID 34079125]; CS (BioGRID) [PMID 32877691, 34079125]; CST1 (BioGRID) [PMID 36369321]; CUL3 (BioGRID) [PMID 35563538]; CZIB (BioGRID) [PMID 26344197]; DNAJC19 (BioGRID) [PMID 33957083]; DUX4 (BioGRID) [PMID 26816005]; ECHDC2 (BioGRID) [PMID 26186194]; EFTUD2 (BioGRID) [PMID 28515276]; EIF4A1 (IntAct/BioGRID) [PMID 28514442, 33961781]; EXD2 (BioGRID) [PMID 32877691].
IBA57 interacts with FASTKD2 (BioGRID) [PMID 32877691]; FHIP2B (IntAct) [PMID 34882091]; GATD3 (BioGRID) [PMID 32877691]; GFM1 (BioGRID) [PMID 32877691]; GFM2 (BioGRID) [PMID 32877691]; GRSF1 (BioGRID) [PMID 32877691]; GTF2E2 (IntAct/BioGRID) [PMID 28514442, 33961781]; HINT2 (BioGRID) [PMID 32877691, 33961781]; HNRNPH1 (BioGRID) [PMID 26760575]; HSCB (IntAct/BioGRID) [PMID 28380382]; HSPD1 (IntAct/BioGRID) [PMID 28514442, 29568061, 33961781]; IMMP2L (IntAct/BioGRID) [PMID 31617661]; IMPDH1 (IntAct/BioGRID) [PMID 28514442, 33961781]; ISCA1 (BioGRID) [PMID 33961781]; ISCA2 (IntAct/BioGRID) [PMID 31831856, 33961781]; JUN (IntAct) [PMID 25609649]; LONP1 (BioGRID) [PMID 32877691]; LRPPRC (BioGRID) [PMID 32877691]; LUC7L (IntAct/BioGRID) [PMID 26186194, 28514442]; MDH2 (BioGRID) [PMID 32877691]; METTL15 (BioGRID) [PMID 32877691]; METTL17 (BioGRID) [PMID 32877691]; MGST3 (IntAct) [PMID 29568061]; MICOS10 (BioGRID) [PMID 22114354]; MINDY3 (BioGRID) [PMID 26186194].
IBA57 interacts with MRM1 (BioGRID) [PMID 29568061]; MRPL11 (BioGRID) [PMID 32877691]; MRPL58 (BioGRID) [PMID 32877691]; MRRF (IntAct/BioGRID) [PMID 26186194, 28514442, 32877691]; MTERF3 (BioGRID) [PMID 32877691]; MTG1 (BioGRID) [PMID 32877691]; MTIF2 (BioGRID) [PMID 32877691]; MTIF3 (BioGRID) [PMID 32877691]; MTPN (BioGRID) [PMID 33961781]; MTRES1 (BioGRID) [PMID 32877691]; MTRF1L (BioGRID) [PMID 32877691]; MTRFR (BioGRID) [PMID 32877691]; NIT1 (BioGRID) [PMID 27499296]; NMRAL1 (BioGRID) [PMID 31796584]; NONO (BioGRID) [PMID 26344197]; OXLD1 (IntAct/BioGRID) [PMID 26186194, 28514442]; PARL (IntAct/BioGRID) [PMID 31617661]; PDHA1 (BioGRID) [PMID 34079125]; PDK1 (IntAct/BioGRID) [PMID 29568061]; PIH1D1 (BioGRID) [PMID 28515276]; PLEKHA4 (BioGRID) [PMID 31091453]; PMPCA (BioGRID) [PMID 32877691]; PMPCB (BioGRID) [PMID 32877691]; PRKN (BioGRID) [PMID 35256949]; RAB3A (BioGRID) [PMID 26186194].
IBA57 interacts with SIRT4 (IntAct) [PMID 25525879]; SLIRP (BioGRID) [PMID 32877691]; SPX (BioGRID) [PMID 33961781]; SSBP1 (BioGRID) [PMID 32877691]; TACO1 (BioGRID) [PMID 32877691]; TBRG4 (BioGRID) [PMID 32877691]; TFAM (BioGRID) [PMID 32877691]; TMEM184A (IntAct/BioGRID) [PMID 28514442, 33961781]; TMEM70 (BioGRID) [PMID 32877691]; TNIP1 (BioGRID) [PMID 36898370]; TRAP1 (BioGRID) [PMID 34079125]; TRIM67 (BioGRID) [PMID 36215168]; TRMT61B (IntAct/BioGRID) [PMID 29568061]; TRUB2 (BioGRID) [PMID 32877691]; TSFM (BioGRID) [PMID 32877691]; TUFM (BioGRID) [PMID 32877691]; ZRANB1 (BioGRID) [PMID 35944360].
IBA57 is affected by Fe2S2 iron-sulfur cluster (IntAct) [PMID 14681455, 31831856].
IBA57 is in a complex with ISCA2 (IntAct) [PMID 14681455, 31831856].